Organism: Homo sapiens
Source: DisGeNET, all sources
Class: Disease or Syndrome

Score 0.3 or more (14):
- DYNC1H1 (dynein cytoplasmic 1 heavy chain 1)
- WDR62 (WD repeat domain 62)
- MTOR (mechanistic target of rapamycin kinase)
- TUBB2B (tubulin beta 2B class IIb)
- PIK3CA (phosphatidylinositol-4,5-bisphosphate 3-kinase catalytic subunit alpha)
- TUBG1 (tubulin gamma 1)
- AKT3 (AKT serine/threonine kinase 3)
- KIF2A (kinesin family member 2A)
- HRAS (HRas proto-oncogene, GTPase)
- NDST1 (N-deacetylase and N-sulfotransferase 1)
- KIF5C (kinesin family member 5C)
- SLC1A1 (solute carrier family 1 member 1)
- TBCD (tubulin folding cofactor D)
- KIFBP (kinesin family binding protein)

Score 0.1 to 0.3 (1):
TUBA1A

Score below 0.1, mostly text-mined (45):
- TUBB3 (tubulin beta 3 class III)
- DEPDC5 (DEP domain containing 5, GATOR1 subcomplex subunit)
- PIK3CB (phosphatidylinositol-4,5-bisphosphate 3-kinase catalytic subunit beta)
- PIK3CD (phosphatidylinositol-4,5-bisphosphate 3-kinase catalytic subunit delta)
- PIK3CG (phosphatidylinositol-4,5-bisphosphate 3-kinase catalytic subunit gamma)
- MLYCD (malonyl-CoA decarboxylase)
- AGER (advanced glycosylation end-product specific receptor)
- AKT1 (AKT serine/threonine kinase 1)
- ATP1B2 (ATPase Na+/K+ transporting subunit beta 2)
- BAX (BCL2 associated X, apoptosis regulator)
- BCL2 (BCL2 apoptosis regulator)
- BCL2L1 (BCL2 like 1)
- CBR1 (carbonyl reductase 1)
- CCNA2 (cyclin A2)
- CCNB1 (cyclin B1)
- CDK1 (cyclin dependent kinase 1)
- CNR1 (cannabinoid receptor 1)
- DCX (doublecortin)
- FOXG1 (forkhead box G1)
- GRIN1 (glutamate ionotropic receptor NMDA type subunit 1)
- GRIN2B (glutamate ionotropic receptor NMDA type subunit 2B)
- HMGB1 (high mobility group box 1)
- HTC2 (hypertrichosis 2 (generalized, congenital))
- MUC1 (mucin 1, cell surface associated)
- PAFAH1B1 (platelet activating factor acetylhydrolase 1b regulatory subunit 1)
- RELN (reelin)
- MOK (MOK protein kinase)
- SCN1A (sodium voltage-gated channel alpha subunit 1)
- TP53 (tumor protein p53)
- TSC1 (TSC complex subunit 1)
- TSC2 (TSC complex subunit 2)
- TUBB2A (tubulin beta 2A class IIa)
- NPRL3 (NPR3 like, GATOR1 complex subunit)
- DLGAP2 (DLG associated protein 2)
- ADGRG1 (adhesion G protein-coupled receptor G1)
- KATNB1 (katanin regulatory subunit B1)
- TUBB4A (tubulin beta 4A class IVa)
- BICD2 (BICD cargo adaptor 2)
- RTTN (rotatin)
- CNTNAP2 (contactin associated protein 2)
- TUBA8 (tubulin alpha 8)
- TNFRSF19 (TNF receptor superfamily member 19)
- EPG5 (ectopic P-granules 5 autophagy tethering factor)
- TUBB (tubulin beta class I)
- OCLN (occludin)

Disease: Malformations of Cortical Development
UMLS: C1955869
